Disease: dilated cardiomyopathy 1L
Species: Rattus norvegicus
Database: Rat Genome Database disease ontology annotations
Description: A dilated cardiomyopathy that has material basis in mutations in the SGCD gene on chromosome 5q33.2-q33.3.
Identifier: DOID:0110436
Synonyms: CMD1L
Parent terms: is a monogenic disease; is a dilated cardiomyopathy
Evidence codes: ISO sequence orthology; ISS sequence or structural similarity

Genes annotated directly (1):
- Sgcd (sarcoglycan, delta): ISO from CTD; ISO from OMIM; ISO from ClinVar PMID:10735275; 1 more
